Gene set: mRNA processing WP467
Species: Danio rerio
Database: FishEnrichr library WikiPathways 2018
Set type: genes taking part in a curated pathway

Genes (91):
cd2bp2 cdc40 clk2a clk2b clk4a clk4b clp1 cpsf1 cpsf2 cpsf3 cpsf4 cstf1 cstf2 cstf3 ddx1 dhx15 dhx16 dhx38 dhx8 dhx9 dicer1 dnajc8 fus hnrnpa3 hnrnph1l
hnrnpub lsm2 lsm7 mettl3 nono nudt21 nxf1b pabpn1 pcbp2 phf5a polr2a prmt1 prmt2 prpf18 prpf3 prpf4 prpf40a prpf4bb prpf6 prpf8 pskh1 ptbp2a ptbp2b rbm17 rbm39a
rbmx rnmt rnps1 sf3a1 sfpq sfswap smc1al snrnp40 snrnp70 snrpa snrpa1 snrpb snrpb2 snrpd1 snrpd2 snrpd3 snrpe snrpf snrpg snu13b spop srek1 srpk1a srpk2 srrm1
srsf10a srsf10b srsf2b srsf3a srsf4 srsf6a srsf6b srsf7a srsf9 supt5h tmed10 txnl4a u2af1 u2af2b xrn2 ybx1
